# regulation of cell development

Organism: Macaca mulatta
Source: Gene Ontology annotations
Aspect: biological process
Further genes annotated only to more specific terms: 412
Evidence codes: IEA electronic annotation

Any process that modulates the rate, frequency or extent of the progression of the cell over time, from its formation to the mature structure. Cell development does not include the steps involved in committing a cell to a specific fate.

Genes annotated directly (3):
- ATG7 (autophagy related 7): involved in, IEA
- DUSP10 (dual specificity phosphatase 10): involved in, IEA
- QKI (QKI, KH domain containing RNA binding): involved in, IEA

Identifier: GO:0060284
Parent terms: is a regulation of cell differentiation
Regulates: regulates cell development
Child terms with annotated genes: positive regulation of cell development (209); negative regulation of cell development (113); regulation of skeletal muscle fiber development (8); regulation of neurogenesis (152); regulation of cardiac muscle fiber development (1); negative regulation of respiratory burst involved in inflammatory response (2); regulation of chondrocyte development (3); regulation of establishment of blood-brain barrier (1); regulation of endothelial cell development (17); regulation of cell maturation (14); regulation of hemopoiesis (228); regulation of intestinal epithelial cell development (1); regulation of oogenesis (1); regulation of type B pancreatic cell development (6)
